Pathway: Cyclothiazide Action Pathway
Species: Homo sapiens
Database: SMPDB, Enrichment Map gene sets
Identifier: SMP0000103

Genes (31):
- ATP1A1 (ATPase Na+/K+ transporting subunit alpha 1)
- ATP1A2 (ATPase Na+/K+ transporting subunit alpha 2)
- ATP1A3 (ATPase Na+/K+ transporting subunit alpha 3)
- ATP1A4 (ATPase Na+/K+ transporting subunit alpha 4)
- ATP1B1 (ATPase Na+/K+ transporting subunit beta 1)
- ATP1B2 (ATPase Na+/K+ transporting subunit beta 2)
- ATP1B3 (ATPase Na+/K+ transporting subunit beta 3)
- ATP1B4 (ATPase Na+/K+ transporting family member beta 4)
- CLCNKA (chloride voltage-gated channel Ka)
- FXYD2 (FXYD domain containing ion transport regulator 2)
- NR3C2 (nuclear receptor subfamily 3 group C member 2)
- SCNN1A (sodium channel epithelial 1 subunit alpha)
- SCNN1B (sodium channel epithelial 1 subunit beta)
- SCNN1D (sodium channel epithelial 1 subunit delta)
- SCNN1G (sodium channel epithelial 1 subunit gamma)
- SLC12A1 (solute carrier family 12 member 1)
- SLC12A3 (solute carrier family 12 member 3)
- SLC12A6 (solute carrier family 12 member 6)
- SLC14A2 (solute carrier family 14 member 2)
- SLC1A1 (solute carrier family 1 member 1)
- SLC22A2 (solute carrier family 22 member 2)
- SLC22A6 (solute carrier family 22 member 6)
- SLC38A4 (solute carrier family 38 member 4)
- SLC3A1 (solute carrier family 3 member 1)
- SLC3A2 (solute carrier family 3 member 2)
- SLC6A20 (solute carrier family 6 member 20)
- SLC7A5 (solute carrier family 7 member 5)
- SLC7A6 (solute carrier family 7 member 6)
- SLC7A7 (solute carrier family 7 member 7)
- SLC7A8 (solute carrier family 7 member 8)
- SLC7A9 (solute carrier family 7 member 9)
